# asphyxiating thoracic dystrophy 3

Organism: Caenorhabditis elegans
Source: Alliance of Genome Resources disease annotations
Evidence codes: IEA electronic annotation

An asphyxiating thoracic dystrophy that has material basis in homozygous or compound heterozygous mutation in the DYNC2H1 gene on chromosome 11q22.

Associated genes (2):
- che-2 (WD_REPEATS_REGION domain-containing protein): implicated via orthology, IEA based on Ift80 (Mmu)
- che-3 (Cytoplasmic dynein 2 heavy chain 1): implicated via orthology, IEA based on DYNC2H1 (Hsa), Dync2h1 (Mmu)

Identifier: DOID:0110087
Synonyms: ATD3; polydactyly with neonatal chondrodystrophy, type 1; polydactyly with neonatal chondrodystrophy, type 3; polydactyly with neonatal chondrodystrophy, type I; polydactyly with neonatal chondrodystrophy, type III; Saldino-Noonan syndrome
Parent terms: is a asphyxiating thoracic dystrophy; is a autosomal recessive disease
